Organism: Homo sapiens
Source: Enrichr library HuBMAP ASCTplusB augmented 2022
Set type: marker genes of a cell type
Resource: https://hubmapconsortium.github.io/ccf-asct-reporter/

Genes (105):
ANOS1, FSTL1, PPP1R2, DES, GZMB, MRGPRF, GCG, CCL4, KLHDC8A, FASLG, DPYSL3, LMOD1, CAV1, EVI2A, LRP3, PYY, ELL2, MAP1B, EVI2B, RGS5, SLAMF1, PTPN22, ADAMTS12, CD226, SLA,
TNFSF8, RAB8B, CCL3, OLFML2B, LGR5, IGFBP7, MYL9, FRMD4B, PTPN7, COL2A1, PPP1R14A, RNF19A, NFIX, MAGED4, CASS4, COL5A1, ITK, GPR171, VCAN, COL1A1, PRKCH, NES, SP140, SEMA5B, CD69,
CCN2, TBX21, NFIA, TMEM63C, SRGN, SHC2, IGFBP4, TIMP3, PLPPR4, TMSB15A, BIRC3, ASCL2, EMID1, CDHR1, ARAP2, DACT2, STARD4, SAMSN1, FBN2, ZNF804A, LRRC8B, COL1A2, AKAP12, SPARC, SMOC2,
TPPP3, TRPV4, PXDN, ACTN1, COL4A1, COL4A2, CLEC2D, HOXA9, FOXF1, TNFSF14, IGFBP5, CD84, REL, CAVIN2, CD40LG, VWA1, SMTNL2, NSUN6, COL6A1, STK17B, SPARCL1, WLS, CAVIN1, PWWP3B, ACTG2,
CD53, PLTP, CALD1, IKZF3, CTLA4

Set: Stem cell - Small Intestine
